naloxone
Mus musculus, DrugCentral

Targets (4):
- Ccr5 (C-C motif chemokine receptor 5): pKd 7.98; gpcr
- Oprd1 (opioid receptor, delta 1): pKd 7.3; gpcr
- Oprk1 (opioid receptor, kappa 1): antagonist; pIC50 8.3; gpcr
- Oprm1 (opioid receptor, mu 1): antagonist; pKi 9; gpcr
